# ZNF14

Organism: Homo sapiens
Source: miEAA, miRTarBase mature

microRNAs (4):
- hsa-miR-28-5p
- hsa-miR-3139
- hsa-miR-4487
- hsa-miR-708-5p
